# ZBTB49 (zinc finger and BTB domain containing 49)

Organism: Homo sapiens
Source: ChEA3, ARCHS4 co-expression library
Content: the 300 genes whose expression follows the factor's most closely across public RNA-seq samples

Co-expressed genes (300):
KPNA7, ZAR1L, TUBB7P, WEE2, NLRP4, BCL2L10, TUBB8B, TUBBP5, ZNF840P, TUBB8P7, NLRP13, ACCSL, GDF9, NLRP9, DNMT1, ACTL8, HNRNPA1P8, BOD1, EBLN1, NCAPD2P1, ZP4, TUBB8P10, TRIM77, TUBB8, TUBB8P9,
OOEP, GEMIN5, TUBB8P4, PCP4L1, CFAP58, IGHEP1, TPRXL, OOSP2, ZP2, TRIM77BP, AP4E1, BTG4, MKRN6P, OR8G5, EIF4A3P1, PADI6, TCL1A, KHDC3L, IZUMO1R, H1-8, NLRP11, PABPN1L, OR8F1P, MOS, DPPA3,
REC114, FAM220A, RNF34, TUBB8P8, FAM228A, ARL6IP1P3, DPPA3P2, ZP3, ZC2HC1B, DPH7, FAM13A, BMP15, FIGLA, ZSWIM3, SPDYC, SSU72L3, SRIP1, TUBB8P6, GIMAP5, DPPA5, DAZAP2, CD247, UNKL, ABCC6P1, RNF113A,
NLRP5, SAXO1, NOD1, SUPT20HL2, PROSER1, TENT4A, TMEM131L, SH2D4A, MTMR3, HENMT1, KLRB1, MICAL2, TECTA, TUBB8P11, TRBV21-1, IL17RA, HSF2BP, NUTM2G, ZNF215, ADAD1, TOE1, HLA-E, MTND4LP20, PDE8B, OR1N1,
MSRA, TACC3, AMIGO3, CDK7, NFATC3, NECAP2, GIT2, AURKA, HPF1, SVOPL, ZAR1, GPR108, WBP1LP4, ALG1L15P, NAA11, B2M, OTX2, PATL1, GPR39, RNF19B, RASSF5, TRIM51JP, ARHGAP45, TNFAIP8, AQP9,
CD48, ARHGAP25, LSP1, EPC1, IKZF1, LAPTM5, GNA14, PTPRC, TLE6, OR51A8P, LCP1, H1-1, TRAV8-5, ZNF155, GPKOW, DPEP2, EPSTI1, ICAM3, SLC6A5, LIME1, SOHLH2, CYLD, DCLRE1A, TAP1, FGD3,
CLEC2B, CD53, SLC38A8, MORF4L1P6, MTCYBP32, CYTIP, ISG20, GPSM3, CCNB3, PAIP1, CD3E, GGACT, SCML4, CASP8, ARMC2, ADA, TRAFD1, IL7R, FYN, PIK3IP1, PLEK2, SIAH1P1, GZMM, PKD1L3, RESF1,
IWS1, PARP16, GTF2A1L, MROH2B, RPA1, FMNL1, ARB2BP, SKOR1, IL16, BMP6, OOSP1, UBE2Q2, GIMAP4, STARP1, TRANK1, GIMAP1-GIMAP5, RIIAD1, MYD88, SNRPCP17, IL17B, ATP6V1B2, GIMAP6, ADORA2A, PARL, LPXN,
TAOK3, MTMR14, TENT4B, TBCC, UHRF1, LCP2, HCLS1, ARHGAP30, RNF166, PLEKHF2, GOLGA2P8, RNF38, MCRS1, MRPL10, CYTH1, NMI, LIMD2, SYCE2, SASH3, EVI2B, TRBC2, CMTM6, CORO1A, TNFSF12-TNFSF13, MTRF1,
PTPRCAP, CCRL2, IL10RA, DCDC2, GAPDHP14, OR2M3, RAB8B, TRDV2, PORCN, CCDC27, CMTM3, PNLDC1, AKNA, FUCA1P1, GLIPR2, RAC2, WAS, PATL2, MFNG, NKX2-6, AURKC, CCR3, CDC42SE2, MSL3, RPS2P24,
RPL23AP68, SLAMF6, OR1E2, HLA-B, NLRP8, ADGRE5, IL2RG, CEACAMP8, PILRA, TBC1D10C, MYLIP, AOAH, S1PR4, SH2D2A, CFP, WIPF1, SNRK, SIGLEC9, PLEK, IRF9, CWC25, STAG3, APOBEC3A, PIK3CD, MYO1F,
EMP3, ZNF655, CCNHP1, CLEC4E, DDX10, RASSF3, MOB3A, KRTAP22-2, AK4P4, DCK, TDRD1, ZP1, OSER1, PDCL3P1, CD96, ACD, BID, RHOG, PAIP2, RASAL3, ADAM8, UBE2F, ABTB1, UBE2L6, MXD1
